Organism: Homo sapiens
Source: Harmonizome dataset GO Molecular Function Annotations 2015
Set type: molecular function

Genes (8):
- AACS (acetoacetyl-CoA synthetase)
- ACSM1 (acyl-CoA synthetase medium chain family member 1)
- ACSM2A (acyl-CoA synthetase medium chain family member 2A)
- ACSM2B (acyl-CoA synthetase medium chain family member 2B)
- ACSM3 (acyl-CoA synthetase medium chain family member 3)
- ACSM4 (acyl-CoA synthetase medium chain family member 4)
- ACSM5 (acyl-CoA synthetase medium chain family member 5)
- ACSM6 (acyl-CoA synthetase medium chain family member 6)

Set: butyrate-coa ligase activity
Catalysis of the reaction: ATP + an acid + CoA = AMP + diphosphate + an acyl-CoA. (Gene Ontology, GO_0047760)
Link: http://amigo.geneontology.org/amigo/term/GO:0047760
